# KIAA0754

Organism: Homo sapiens
Source: miEAA, miRTarBase mature

microRNAs (53):
hsa-miR-1236-3p, hsa-miR-1273h-5p, hsa-miR-149-3p, hsa-miR-204-3p, hsa-miR-204-5p, hsa-miR-211-5p, hsa-miR-2114-3p, hsa-miR-212-5p, hsa-miR-221-5p, hsa-miR-24-3p, hsa-miR-30b-3p, hsa-miR-3176, hsa-miR-3178, hsa-miR-3192-5p, hsa-miR-326, hsa-miR-330-5p, hsa-miR-3689a-3p, hsa-miR-3689b-3p, hsa-miR-3689c, hsa-miR-383-3p, hsa-miR-3922-3p, hsa-miR-4284, hsa-miR-4314, hsa-miR-4486, hsa-miR-4505,
hsa-miR-4508, hsa-miR-4646-5p, hsa-miR-4728-5p, hsa-miR-4755-5p, hsa-miR-4757-5p, hsa-miR-4780, hsa-miR-5006-3p, hsa-miR-514a-5p, hsa-miR-516a-5p, hsa-miR-5787, hsa-miR-6089, hsa-miR-619-5p, hsa-miR-623, hsa-miR-6506-5p, hsa-miR-6744-3p, hsa-miR-6779-5p, hsa-miR-6780a-5p, hsa-miR-6780b-3p, hsa-miR-6785-5p, hsa-miR-6799-5p, hsa-miR-6815-3p, hsa-miR-6878-3p, hsa-miR-6881-3p, hsa-miR-6883-5p, hsa-miR-7106-5p,
hsa-miR-7977, hsa-miR-8073, hsa-miR-877-3p
